GO term: obsolete nitrogen catabolite activation of transcription from RNA polymerase II promoter
Species: Candida tropicalis MYA-3404
Database: Gene Ontology annotations
Description: OBSOLETE. A transcription regulation process in which the presence of one nitrogen source leads to an increase in the frequency, rate, or extent of transcription, from an RNA polymerase II promoter, of specific genes involved in the metabolism of other nitrogen sources.
Identifier: GO:0001080
Synonyms: positive regulation of transcription from RNA polymerase II promoter by nitrogen catabolites
Aspect: biological process
Evidence codes: IEA electronic annotation

Genes annotated directly (1):
- GLN3 (nitrogen-responsive transcriptional regulator): acts upstream of or within, IEA
